GO term: U7 snRNA binding
Species: Sus scrofa
Database: Gene Ontology annotations
Description: Binding to a U7 small nuclear RNA (U7 snRNA).
Identifier: GO:0071209
Parent terms: is a snRNA binding
Aspect: molecular function
Evidence codes: IBA biological aspect of ancestor; IEA electronic annotation

Genes annotated directly (2):
- LSM10 (LSM10, U7 small nuclear RNA associated): enables, IBA; IEA
- LSM11 (LSM11, U7 small nuclear RNA associated): enables, IEA; IBA
